Organism: Homo sapiens
Source: Enrichr library Azimuth 2023
Set type: marker genes of a cell type
Resource: https://azimuth.hubmapconsortium.org/

Genes (9):
- MED12L (mediator complex subunit 12L)
- ITGA2B (integrin subunit alpha 2b)
- ITGB3 (integrin subunit beta 3)
- PRKAR2B (protein kinase cAMP-dependent type II regulatory subunit beta)
- THBS1 (thrombospondin 1)
- PLEK (pleckstrin)
- ARHGAP6 (Rho GTPase activating protein 6)
- RUNX1 (RUNX family transcription factor 1)
- PF4 (platelet factor 4)

Set: Fetal Development-L1-Megakaryocytes
